# Neurotransmitter-gated ion-channel transmembrane domain

Organism: Caenorhabditis elegans
Source: WormEnrichr library InterPro Domains 2019
Set type: genes whose proteins contain a domain or belong to a family

Genes (27):
- deg-3 (Acetylcholine receptor subunit alpha-type deg-3)
- lgc-46 (putative ligand-gated ion channel 46)
- acr-7 (Acetylcholine receptor subunit alpha-type acr-7)
- pbo-5 (Proton-gated ion channel subunit pbo-5)
- exp-1 (Gamma-aminobutyric acid receptor exp-1)
- unc-63 (Acetylcholine receptor subunit alpha-type unc-63)
- des-2 (Acetylcholine receptor DES-2-like protein;Acetylcholine receptor subunit alpha-type des-2)
- lev-1 (Acetylcholine receptor subunit beta-type lev-1)
- acc-2 (Acetylcholine-gated chloride channel subunit acc-2)
- lgc-57 (Glycine receptor subunit beta-type 4)
- lgc-50 (Ligand-gated ion channel 50)
- gab-1 (Gamma-aminobutyric acid receptor subunit beta)
- glc-2 (Glutamate-gated chloride channel subunit beta)
- pbo-6 (Proton-gated ion channel subunit pbo-6)
- acr-16 (Acetylcholine receptor subunit alpha-type acr-16)
- acr-23 (Acetylcholine receptor monepantel-1;Betaine receptor acr-23)
- acc-3 (Acetylcholine-gated chloride channel subunit acc-3)
- acc-1 (Acetylcholine-gated chloride channel subunit acc-1;Ligand-gated ion channel 50)
- lgc-4 (Ligand-gated ion channel 4)
- acc-4 (Acetylcholine-gated ion channel acc-4;Ligand-Gated ion Channel)
- eat-2 (Neuronal acetylcholine receptor subunit eat-2)
- acr-2 (Acetylcholine receptor subunit beta-type acr-2)
- acr-3 (Acetylcholine receptor subunit beta-type acr-3)
- acr-5 (Acetylcholine receptor subunit alpha-type acr-5)
- unc-38 (Acetylcholine receptor subunit alpha-type unc-38)
- glc-1 (Glutamate-gated chloride channel alpha)
- unc-29 (Acetylcholine receptor subunit beta-type unc-29)
